GO term: regulation of cell size
Species: Bos taurus
Database: Gene Ontology annotations
Description: Any process that modulates the size of a cell.
Identifier: GO:0008361
Synonyms: cell size control
Parent terms: is a regulation of cellular component size
Child terms with annotated genes: cell volume homeostasis (16); negative regulation of cell size (4); positive regulation of cell size (1); regulation of cell diameter (1); regulation of extent of cell growth (28)
Aspect: biological process
Evidence codes: IBA biological aspect of ancestor; IEA electronic annotation; ISS sequence or structural similarity

Genes annotated directly (4):
- ARHGAP35 (Rho GTPase activating protein 35): involved in, IBA
- ARHGAP5 (Rho GTPase activating protein 5): involved in, IBA
- LAMTOR4 (late endosomal/lysosomal adaptor, MAPK and MTOR activator 4): involved in, IEA; ISS
- LAMTOR5 (late endosomal/lysosomal adaptor, MAPK and MTOR activator 5): involved in, ISS

Genes annotated directly: involved in, IEA (4):
MSN MTOR NHERF1 RPTOR

Further genes annotated to more specific terms (50):
- TWF2 (twinfilin actin binding protein 2)
- GPRC5B (G protein-coupled receptor class C group 5 member B)
- KCNMA1 (potassium calcium-activated channel subfamily M alpha 1)
- ISLR2 (immunoglobulin superfamily containing leucine rich repeat 2)
- PTPRS (protein tyrosine phosphatase receptor type S)
- CCDC51 (coiled-coil domain containing 51)
- SEMA3G (semaphorin 3G)
- CLCN3 (chloride voltage-gated channel 3)
- SCT (secretin)
- DSCAM (DS cell adhesion molecule)
- MT3 (metallothionein 3)
- MEGF8 (multiple EGF like domains 8)
- WNK3 (WNK lysine deficient protein kinase 3)
- PLXNA3 (plexin A3)
- OXSR1 (oxidative stress responsive kinase 1)
- SIN3A (SIN3 transcription regulator family member A)
- RHOA (ras homolog family member A)
- PLXNA4 (plexin A4)
- EFNA5 (ephrin A5)
- DNM2 (dynamin 2)
- EPHA7 (EPH receptor A7)
- ABCB8 (ATP binding cassette subfamily B member 8)
- DEPTOR (DEP domain containing MTOR interacting protein)
- POU4F2 (POU class 4 homeobox 2)
- CAV3 (caveolin 3)
- ZFYVE27 (zinc finger FYVE-type containing 27)
- AQP12 (aquaporin 12)
- BMPR2 (bone morphogenetic protein receptor type 2)
- DIP2B (disco interacting protein 2 homolog B)
- ABL1 (ABL proto-oncogene 1, non-receptor tyrosine kinase)
- SEMA7A (semaphorin 7A)
- PLEK (pleckstrin)
- AKT1S1 (AKT1 substrate 1)
- MAP3K13 (mitogen-activated protein kinase kinase kinase 13)
- AQP1 (aquaporin 1)
- WNK1 (WNK lysine deficient protein kinase 1)
- CDKL3 (cyclin dependent kinase like 3)
- CDH2 (cadherin 2)
- RTN4 (reticulon 4)
- A0AAA9TJD5
- CLN3 (CLN3 lysosomal/endosomal transmembrane protein, battenin)
- ISLR (immunoglobulin superfamily containing leucine rich repeat)
- MAP2 (microtubule associated protein 2)
- A0AAF6YHR7
- EDN1 (endothelin 1)
- CLNS1A (chloride nucleotide-sensitive channel 1A)
- VIM (vimentin)
- AQP4 (aquaporin 4)
- SEMA4D (semaphorin 4D)
- JUP (junction plakoglobin)
